Disease: linear nevus sebaceous syndrome
Species: Rattus norvegicus
Database: Rat Genome Database disease ontology annotations
Description: A syndrome characterized by sebaceous nevi typically on the face and associated with variable ipsilateral abnormalities of the central nervous system, ocular anomalies, and skeletal defects that has material basis in somatic mosaic mutations in the NRAS, HRAS, or KRAS genes on chromosomes 1p13.2, 11p15.5, or 12p12.1, respectively.
Identifier: DOID:0111530
Synonyms: epidermal nevus syndrome; Feuerstein Mims syndrome; inflammatory linear verrucose epidermal nevus; inflammatory linear verrucous epidermal naevus; Jadassohn nevus phakomatosis; Jadassohn Nevus Sebaceus
Parent terms: is a Neurocutaneous Syndromes; is a Nevus; is a Multiple Abnormalities
Child terms with annotated genes: Sebaceous Nevus Syndrome and Hemimegalencephaly (2)
Evidence codes: ISO sequence orthology

Genes annotated directly (4):
- Kras (KRAS proto-oncogene, GTPase): ISO from OMIM; ISO from ClinVar PMID:11668624; ISO from ClinVar PMID:12110640; 1 more
- Hras (HRas proto-oncogene, GTPase): ISO from OMIM; ISO from CTD PMID:22683711; ISO PMID:22683711
- Pik3ca (phosphatidylinositol-4,5-bisphosphate 3-kinase, catalytic subunit alpha): ISO from ClinVar PMID:15016963
- Nras (NRAS proto-oncogene, GTPase): ISO from CTD; ISO from OMIM; ISO from ClinVar PMID:12727991
